Transcription factor: Cp190 (Centrosomal protein 190kD) (part 3 of 3)
Species: Drosophila melanogaster
Database: TFLink, small- and large-scale evidence

Targets, continued:
me31B, Mec2, Med, MED1, MED10, MED14, MED15, MED16, MED17, MED18, MED19, MED20, MED22, MED23, MED24, MED25, MED26, MED27, MED28, MED30, MED31, MED4, MED6, MED7, MED8,
MED9, Mef2, mEFG1, mEFTs, mEFTu1, Megf8, mei-217, mei-218, mei-38, mei-9, mei-P22, mei-P26, mei-S332, mei-W68, Meics, meigo, Mekk1, melt, Meltrin, Membrin, Men, Men-b, MEP-1, Mer, meru,
Mesh1, MESK2, meso18E, MESR3, MESR4, MESR4-RB, MESR6, MetRS-m, Mettl2, Mettl3, mew, Mfap1, mfas, mfas-RG, mfas-RJ, mfas-RK, mfas-RO, Mfe2, mfr, mfrn, MFS10, MFS14, MFS15, MFS16, MFS17,
MFS18, MFS3, Mgat1, Mgat2, Mgat3, Mgat4a, mge, mgl, Mgstl, Mgstl-RA, mh, Mhcl, mi, Mi-2, mia, mia-RA, mia-RB, mib1, mib2, Mic26-27, Mical, MICAL-like, MICU1, MICU3, mIF2,
mIF3, Miga, milt, mim, mindy3, Mink, mino, mio, Mio-RE, Mip, mip120, mip130, mip40, miple2, Mipp2, mira, Miro, Mitofilin, mkg-p, Mkk4, MKP-4, Mkrn1, Mks1, Mlc-c, mld,
mld-RA, mldr, Mlf, Mlh1, mlt, MME1, mmm, Mmp1, Mmp1-RC, Mmp1-RD, Mmp2, Mms19, mms4, mmy, mnb, mnd, mnd-RE, MnM, Mnn1, Mnr, Mnt, Mo25, Mob2, Mob4, Moca-cyp,
Mocs1, Mocs2A, Mocs2B, mod, mod(mdg4), modSP, Moe, mof, moi, mol, mon2, Mondo, moody, mop, mor, mora, morgue, Mos, Mov10, Mp, Mpc1, Mpcp2, Mpp6, Mppe, Mps1,
mre11, mRF1, MRG15, MrgBP, Mrgn1, mri, mrj, MRP, Mrp4, mRpL1, mRpL10, mRpL11, mRpL12, mRpL13, mRpL14, mRpL15, mRpL16, mRpL17, mRpL18, mRpL19, mRpL2, mRpL2-RA, mRpL21, mRpL22, mRpL27,
mRpL27-RA, mRpL3, mRpL30, mRpL32, mRpL33, mRpL34, mRpL35, mRpL36, mRpL37, mRpL38, mRpL39, mRpL4, mRpL40, mRpL41, mRpL42, mRpL43, mRpL45, mRpL47, mRpL48, mRpL49, mRpL50, mRpL51, mRpL52, mRpL53, mRpL54,
mRpL55, mRpL9, mRpS10, mRpS11, mRpS14, mRpS16, mRpS17, mRpS18A, mRpS18B, mRpS18C, mRpS21, mRpS22, mRpS25, mRpS26, mRpS29, mRpS30, mRpS31, mRpS33, mRpS34, mRpS35, mRpS6, mRpS9, mRRF1, Mrtf, Mrtf-RC,
mrva, msb1l, MSBP, msd1, msi, msi-RB, msk, msl-1, msl-2, msl-3, msn, Msp300, mspo, msps, Mst36Fa, Mst36Fa-RA, Mst85C, Mt2, mt:ATPase6, mt:ATPase8, mt:CoII, mt:CoIII, mt:ND3, mt:ND4L, mt:ND5,
MTA1-like, Mtap, mtd, mtDNA-helicase, mTerf3, MTF-1, mtgo, mth, mthl1, mthl10, mthl14, mthl15, mthl2, mthl9, Mtl, mtm, Mtmr6, MtnA, MtnB, Mgtor, Mtp, Mtpalpha, MTPAP, Mtpbeta, mts,
mtsh, mtSSB, mTTF, mtTFB1, mtTFB2, mu2, mub, muc, mud, Mul1, Mulk, Mur11Da, Mur2B, mura, mura-RC, mus101, mus101-RA, mus201, mus301, mus302, mus304, mus312, mus81, muskelin, mute,
Muted, mv, Mvb12, Mvd, Mvl, mxc, mxc-RA, mxt, Myb, Mybbp1A, Myc, myd, Myd88, myo, Myo28B1, Myo31DF, Myo61F, Myo95E, MYPT-75D, mys, Myt1, N, Naa15-16, Naa20A, Naa20B,
Naa30A, Naa35, Naa40, Naa60, Naa80, Naam, Nab2, Nacalpha, nAChRalpha3, nAChRalpha7, nAChRbeta3, NaCP60E, nAcRbeta-21C-RB, Nadk1a, Nadk1b, Nadk2, Nagk, nahoda, nahoda-RB, Nak, NANS, Nap1, NaPi-III, Naprt, narya,
NAT1, Naus, Naxe, Nazo, Nbr, NC2alpha, NC2alpha-RA, NC2beta, Nca, Ncc69, ncd, Nckx30C, nclb, ncm, Ncoa6, Nct, ND-13A, ND-13B, ND-15, ND-18, ND-19, ND-20, ND-23, ND-24, ND-39,
ND-42, ND-49, ND-51, ND-75, ND-ACP, ND-ASHI, ND-B12, ND-B14.5A, ND-B14.5B, ND-B14.7, ND-B15, ND-B16.6, ND-B17, ND-B17.2, ND-B18, ND-B22, ND-B8, ND-MLRQ, ND-MNLL, ND-MWFE, ND-PDSW, ND-SGDH, Ndae1, Ndc1, Ndc80,
Ndf, Ndfip, NdufA3, NdufV3, neb, Neb-cGP, nebu, Nedd4, Nedd8, nej, Nelf-A, NELF-B, Nelf-E, Nemp, nemy, Neos, Nep1, Nep2, Nep7, Nepl16, Nepl4, Nepl8, nero, nes, nesd,
NetA, NetB, neur, Neurl4, Nf-YA, Nf-YB, Nf-YC, Nf1, NFAT, ng4, Nha2, Nhe1, Nhe2, Nhe3, NHP2, NijB, Nin, ninaB, ninaE, ninaG, NiPp1, Nipsnap, NitFhit, NK7.1, NKAIN,
nkd, NLaz, Nle, Nlp, nmd, Nmd3, Nmda1, Nmdar1, Nmdmc, nmdyn-D6, nmdyn-D7, Nmnat, nmo, Nmt, Nna1, Nnf1a, Nnf1b, Nnk, Nnp-1, Noa36, noc, Noc1, nocte, nod, noi,
nolo, nom, Non1, Non2, nonA, nonA-l, nonC, Nop17l, nop5, Nop56, Nop60B, nopo, Nopp140, nord, nord-RA, norpA, Nos, Nost, not, Not1, Not1-RE, Not10, Not11, Not3, Np,
NP15.6, Npc1a, Npc2a, Npc2b, Npc2c, Npc2c-RA, Nph, Npl4, Nplp2, Nprl2, Nprl3, Nrd1, Nrg, nrm, Nrt, nrv1, nrv2, nrv3, Nrx-1, Nrx-IV, Ns1, Ns2, Ns3, Ns4, NSD,
Nse1, Nse4, Nsf2, nsl1, nSMase, nst, Nsun2, Nsun5, Nt5a, Nt5b, Nt5c, Ntan1, ntc, Ntf-2, Ntf-2r, Nthl1, Ntmt, NTPase, NtR, NtR-RA, Nuak, nub, NUCB1, nudC, nudE,
nuf, nuf-RB, Nuf2, Nufip, Nufip-RA, Nulp1, numb, Nup107, Nup133, Nup153, Nup154, Nup160, Nup188, Nup205, Nup214, Nup35, Nup358, Nup37, Nup43, Nup44A, Nup50, Nup54, Nup58, Nup62, Nup75,
Nup93-1, Nup93-2, Nup98-96, Nurf-38, nwk, nwk-RA, nxf2, Nxf3, nxf4, Nxt1, O-fut2, oaf, Oat, Oatp30B, Oatp30B-RC, Oatp33Ea, Oatp33Ea-RA, Oatp58Da, Oatp58Dc, Oatp74D, obe, Obp28a, Obp47b, Obp56b, Obp93a,
Obp99b, Obsc, obst-A, obst-G, obst-G-RA, oc, ocm, Ocrl, Oct-TyrR, Oda, Odj, OdsH, Oga, Ogdh, Ogg1, ogre, okr, olf186-M, olf413, Oli, omd, ome, opa, Opa1, opa1-like-RA,
Opbp, opm, Optix, Or59a, Or63a, Or65b, Or67b, Or71a, Or88a, Or92a, Or98b, Or9a, Orai, orb, orb-RA, orb-RD, orb2, Orc1, Orc2, Orc3, Orc4, Orc5, Orc6, Orcokinin, ORF1,
orion, ORMDL, Orp8, osa, Osbp, Oseg1, Oseg2, Oseg6, osi, Osi10a, Osi17, Osi2, Osi8, Osi8-RA, osp, Ost48, OstDelta, osy, Ote, otk, OtopLc, otp, out, ova, ovo,
ox, OXA1L, oxt, oys, p, p115, p120ctn, p120ctn-RA, p130CAS, p130CAS-RA, p190, p24-1, P32, p38a, p38b, p47, p53, P58IPK, P5CDh1, P5cr, P5cr-2, Pa1, pAbp, Pabp2, pad,
Paf-AHalpha, Paics, pain, Paip1, Paip2, Pak, Pak3, Pal1, pall, pan, PAN2, PAN3, Panx, papi, PAPLA1, Papss, Papss-RD, Papst2, par-1, par-6, Parg, Paris, park, parvin, pasha,
pasha-RA, pasi1, pasi2, Pask, Past1, Past1-RB, Pat1, path, Patj, Patr-1, Patronin, Patsas, pav, Pax, Pax-RF, Pbgs, pbl, Pbp49, Pbp95, Pc, Pcd, Pcf11, Pcf11-RA, pch2, Pcif1,
pck, pck-RC, Pcl, pcm, Pcmt, PCNA, PCNA2, pcs, pcx, Pcyt1, PDCD-5, Pdcd4, Pde11, Pde6, Pde8, Pde9, pdgy, Pdha, Pdhb, Pdi, Pdk, Pdk1, pdm3, Pdp, Pdp1,
Pdrg1, pds5, Pdss2, Pdxk, PDZ-GEF, pea, Pect, Pef, PEK, Pen, pen-2, peng, Pep, Pepck2, Peritrophin-A, pes, Pex1, Pex10, Pex11, Pex11c, Pex12, Pex13, Pex14, Pex16, Pex19,
Pex2, Pex23, Pex3, Pex5, Pex6, Pez, Pez-RA, Pfas, Pfdn1, Pfdn2, Pfdn4, Pfdn5, Pfdn6, Pfk, Pfrx, Pfrx-RA, Pgam5, Pgant1, pgant10, Pgant4, Pgant5, Pgant6, Pgant7, Pgant9, PGAP1,
PGAP2, PGAP3, PGAP5, pgc, Pgd, Pgi, Pgk, Pglym78, PGRP-LA, PGRP-LC, PGRP-LD, PGRP-LE, PGRP-LF, PGRP-SC2, PGS1, ph-d, ph-d-RB, ph-p, PH4alphaEFB, Phae1, Phae2, Phb1, Phb2, PheRS-m, Phf7,
PhKgamma, PhKgamma-RA, pho, Phs, phtf, Phyhd1, phyl, PI31, Pi3K21B, Pi3K68D, Pi3K92E, Pi4KIIalpha, Pi4KIIalpha-RB, Pi4KIIIalpha, pic, PICK1, pico, Picot, Piezo, Pif1, Pif1A, Pif1B, PIG-A, PIG-B, PIG-C,
PIG-H, PIG-K, PIG-M, PIG-N, PIG-O, PIG-Q, PIG-S, PIG-T, PIG-V, PIG-Wa, PIG-Wb, PIG-X, PIG-Z, pigeon, pigs, Pih1D1, pim, Pink1, Pino, pins, pinta, PIP5K59B, PIP5K59B-RE, PIP5K59B-RF, pippin,
pira, Pis, Pisd, pit, pita, Pits, Pitslre, piwi, pix, pk, Pk34A, Pk34A-RA, Pk92B-RC, Pka-C1, Pka-C3, Pka-R1, Pka-R2, pkaap, Pkc53E, Pkc98E, Pkn, Plap, Plc21C, PLCXD, Pld,
Pldn, Plekhm1, PlexA, plexA-RB, PlexB, Pli, pll, Plod, Plp, plu, plum, plx, Plzf, PMCA, Pmi, Pms2, pn, png, Pngl, PNKP, Pnn, PNPase, pns, pnt, pnut,
PNUTS, Poc1, pod1, poe, Pof, PolA1, DNApol-epsilon, DNApol-epsilon-RA, PolA2, PolD1, PolD3, POLDIP2, PolE1, PolE2, PolE4, PolG1, PolG2, PolH, PolI, polo, PolQ, Polr1A, Polr1B, Polr1C, Polr1D, Polr1E, Polr1F,
Polr1H, Polr2A, Polr2B, Polr2C, Polr2D, Polr2E, Polr2F, Polr2H, Polr2I, Polr2K, Polr2L, Polr2M, Polr3A, Polr3C, Polr3D, Polr3E, Polr3G, Polr3H, Polr3I, Polr3K, PolrMT, polybromo, polybromo-RA, PolZ1, PolZ2,
Pomp, pon, Pop1, Pop2, Pop4, Pop5, por, porin, POSH, Poxm, Pp1-87B, Pp1alpha-96A, Pp2A-29B, PP2A-B'-RC, PP2A-B'-RK, Pp2B-14D, PP2C, Pp2C1, Pp4-19C, Ppa, ppan, Ppat-Dpck, Ppcdc, Ppcs, PpD3,
Pph13, ppk12, ppk21, ppk29, ppk5, ppl, Ppn, PPO3, Ppox, PPP4R2r, pps, pps-RA, Ppt1, Ppt2, PpV, PQBP-1-RA, PQBP1, pr, prage, PRAS40, Prat, PrBP, prd, prd1, pre-mod(mdg4)-AA,
pre-mod(mdg4)-AB, pre-mod(mdg4)-AD, pre-mod(mdg4)-AE, pre-mod(mdg4)-B, pre-mod(mdg4)-C, pre-mod(mdg4)-E, pre-mod(mdg4)-G, pre-mod(mdg4)-H, pre-mod(mdg4)-I, pre-mod(mdg4)-J, pre-mod(mdg4)-K, pre-mod(mdg4)-L, pre-mod(mdg4)-N, pre-mod(mdg4)-O, pre-mod(mdg4)-P, pre-mod(mdg4)-T, pre-mod(mdg4)-U, pre-mod(mdg4)-V, pre-mod(mdg4)-W, pre-mod(mdg4)-X, pre-mod(mdg4)-Y, pre-mod(mdg4)-Z, prel, Prestin, Prestin-RA,
prg, Prim2, primo-1, Prip, PRL-1, Proc-R, prod, prominin-like, Prosalpha2, Prosalpha3, Prosalpha4, Prosalpha4T1, Prosalpha5, Prosalpha6, Prosalpha7, Prosap, Prosbeta1, Prosbeta2, Prosbeta2R2, Prosbeta3, Prosbeta4, Prosbeta5, Prosbeta6, Prosbeta7, Prp16,
Prp3, Prp38, Prp40, Prp4k, Prp5, Prp8, Prps, Prtl99C, prtp, Prx2, Prx3, Prx4, Prx5, Prx6005-RA, Prx6a, ps, ps-RK, Psa, Psa-RA, Psa-RC, Psc, Psf1, Psf2, Psf3, Psi,
PSMG1, psq, Pss, pst, pst-RE, Pstk, ptc, Pten, pths, Ptip, PTP-ER, Ptp10D, Ptp4E, Ptp4E-RC, Ptp52F, Ptp61F, Ptp99A, Ptpa, Ptpa-RA, Ptpmeg, PTPMT1, Ptth, Ptx1, Pu, puc,
puf, pug, pum, puml, Pur-alpha, Pura, Pus1, Pus10, Pus7, put, put-RA, Pvf1, Pvf2, Pvf3, Pvr, Pvr-RA, Pvr-RF, PVRAP, px, px-RC, pxb, Pxt, pyd, pyd-RJ, pygo,
PyK, Pym, pyr, Pyroxd1, pyx, pzg, QC, QIL1, qin, qkr54B, qkr58E-1, qkr58E-2, qkr58E-3, qless, qm, qsm, Qsox1, qtc, qvr, r, r-l, r2d2, Rab1, Rab10, Rab11,
Rab11-RB, Rab14, Rab18, Rab19, Rab2, Rab21, Rab21-RC, Rab23, Rab26, Rab27, Rab30, Rab32, Rab35, Rab39, Rab4, Rab4-RB, Rab40, Rab5, Rab6, Rab7, Rab8, Rab8-RA, Rab9, Rabex-5, RabGGTa,
RabGGTb, RabX1, RabX6, Rac1, Rac2, RacGAP84C, Rack1, rad-RB, Rad1, Rad17, Rad17-RA, Rad23, rad50, Rad51D, Rae1, Raf, RAF2, RagA-B, RagC-D, Rala, RalGPS, Ran, Ranbp16, Ranbp21, RanBP3,
RanBPM, RanGAP, Rap1, RapGAP1, raptor, raptor-RA, ras, Ras64B, Ras85D, RasGAP1, raskol, rasp, Rassf, RASSF8, Rat1, Ravus, raw, rb, Rb97D, Rbbp5, Rbcn-3A, Rbcn-3B, Rbf, Rbf2, Rbfox1,
Rbm13, Rbp1, Rbp1-like, Rbp2-RB, Rbp6, Rbpn-5, Rbsn-5, Rca1, Rcc1, Rcd-1, Rcd1, Rcd1-RC, Rcd2, Rcd4, Rcd5, Rchy1, rdgA, rdgB, rdgBbeta, rdx, Reck, RecQ4, RecQ4-RA, RecQ5, RecQ5-RB,
red, ReepA, ReepB, Reepl1, ref(2)P, Ref1, REG, Reg-2, Regnase-1, regucalcin, regucalcin-RD, Rel, Remo, rempA, Rep, Reph, repo, Reps, rept, REPTOR, REPTOR-BP, retinin, retm, retn, Rev1,
Rexo5, RfC3, RfC38, RfC4, RFeSP, Rfk, Rfx, Rfx-RA, rg, Rgk1, Rgl, rgn, rgr, rgr-RA, Rh3, Rh4, Rh5, Rhau, rhea, rhea-RA, Rheb, rho, rho-4, rho-6, rho-6-RB,
rho-7, Rho1, RhoBTB, RhoGAP100F, RhoGAP15B, RhoGAP15B-RB, RhoGAP16F, RhoGAP18B, RhoGAP18B-RD, RhoGAP19D, RhoGAP1A, RhoGAP54D, RhoGAP5A, RhoGAP68F, RhoGAP71E, RhoGAP92B, RhoGAP93B, RhoGAPp190, RhoGDI, RhoGEF2, RhoGEF2-RD, RhoGEF3, RhoGEF4, RhoL, RhoU,
Rhp, Ric, RIC-3, ric8a, Rich, rictor, Rif1, Rift, rig, Rilpl, Rim, Rim-RA, Rim2, rin, Rint1, RIOK1, RIOK2, Rip11, Ripalpha, Rlb1, Rlip, RluA-2, Rm62, Rme-8, Rme-8-RA,
RN-tre, RNASEK, RNaseX25, RNaseZ, Rnb, Rnf11, Rnf146, RNF220, rngo, rnh1, rno, Rnp4F, RnpS1, RnrL, RnrS, ro, robl, robls54B, robo-RB, robo1, robo2, Roc1a, Roc2, rod, Roe1,
rogdi, roh, Rok, rols, Rop, roq, rost, row, Rox8, RPA1, RPA2, Rpe, Rph, Rpi, rpk, rpk-RA, RpL10, RpL10Ab, RpL11, RpL12, RpL13, RpL13A, RpL14, RpL15, RpL17,
RpL18, RpL18A, RpL19, RpL21, RpL22, RpL23, RpL23A, RpL24, RpL24-like, RpL26, RpL27, RpL27A, RpL28, RpL29, RpL3, RpL30, RpL31, RpL32, RpL34a, RpL34b, RpL35, RpL35-RA, RpL35A, RpL36, RpL36A,
RpL37-1, RpL38, RpL4, RpL40, RpL41, RpL5, RpL6, RpL7, RpL7-like, RpL7A, RpL8, RpL9, RpLP0, RpLP0-like, RpLP1, RpLP2, Rpn1, Rpn10, Rpn11, Rpn12, Rpn13, Rpn2, Rpn3, Rpn5, Rpn6,
Rpn7, Rpn8, Rpn9, Rpp14a, Rpp20, Rpp21, Rpp30, RpS10a, RpS10b, RpS11, RpS12, RpS13, RpS14a, RpS14b, RpS15, RpS15Aa, RpS15Ab, RpS16, RpS17, RpS18, RpS19a, RpS19b, RpS2, RpS20, RpS21,
RpS23, RpS24, RpS25, RpS26, RpS27, RpS27A, RpS28a, RpS28b, RpS29, RpS3, RpS30, RpS3A, RpS4, RpS5a, RpS5b, RpS6, RpS7, RpS8, RpS9, Rpt1, Rpt2, Rpt3, Rpt3R, Rpt4, Rpt4-RA,
Rpt5, Rpt6, Rpt6R, Rrp1, Rrp4, Rrp4-RA, Rrp40, Rrp42, Rrp45, Rrp46, Rrp47, Rrp5, Rrp6, Rrp6-RB, Rs1, Rsbp15, Rsf1, Rsph1, Rsph3, rst, Rtc1, RtcB, Rtf1, RtGEF, Rtnl1,
Rtnl1-RD, Rtnl2, rtv, Rubicon, rudhira, rumi, rump, rush, rut, rux, RYBP, RyR, S, S2P, S6k, S6kII, S6KL, SA1, Sac1, Saf-B, Saf6, Saf6-RA, SAK, salm, salr,
sals, Sam-S, SamDC, Samtor, sano, Sans, Sap-r, Sap130, Sap30, Sap47, Sar1, Sara, Sarm, Sas-4, Sas-6, Sas10, sau, sav, sax, sax-RA, sax-RB, Saysd1, sba, Sbat, sbb,
Sbds, Sbf, sbm, Sbp2, sbr, Sc2, Sc2-RA, SC35, SC35-RB, scaf, scaf6, SCaMC, Scamp, SCAP, SCAR, SCAR-RA, scat, SCCRO3, SCCRO4, Sce, sced, scf, Scgalpha, Scgbeta, schlank,
Scm, scny, SCOT, Scox, Scp1, Scp2, ScpX, Scr, scra, scramb1, scramb2, scrib, Scsalpha1, Scsalpha2, ScsbetaA, ScsbetaG, scu, scyl, sd, sda, Sdb, Sdc, SdhA, Sdhaf3, SdhB,
SdhBL, SdhC, SdhD, sdk, sdt, sdt-RB, sea, Sec10, Sec13, Sec16, Sec20, Sec22, Sec23, sec24-RA, Sec24AB, Sec24CD, Sec3, Sec31, Sec6, Sec61alpha, Sec61beta, SEC61G1, Sec61gamma, Sec63, Sec71,
Sec8, SecCl, Secp43, SecS, sei, Seipin, sel, SelG, SelR, Sem1, Sema1a, Sema1b, Sema2a, Sema5c, Semp1, senju, Sep4-RG, Septin1, Septin2, Septin4, SERCA, Serinc, SerRS, SerT, sesB,
Sesn, Set, Set2, Set8, Setd3, Setx, sev, SF1, SF1-RA, SF2, Sf3a1, Sf3b1, Sf3b2, Sf3b5, Sf3b6, sff, sfl, Sfmbt, Sfp24F, Sfp26Ad, Sfp53D, Sfxn1-3, Sfxn2, Sgf11, Sgf29,
sgg, sgl, sgll, Sgs3, Sgsh, Sgt, Sgt1, Sh3beta, SH3PX1, shams, Shark, Shawn, Shc, shd, shep, shf, shg, shi, Shmt, shn, shn-RC, shop, shot, shps, shrb,
Shrm, shtd, shu, shv, sicily, sick, side-II, side-V, side-VII, side-VIII, Sidpn, sif, Sik3, Sil1, sim, sima, simj, Sin-RC, Sin1, Sin3A, sina, sip1, sip3, Sirt1, Sirt2,
Sirt4, Sirt7, Sirup, siz, SK, Sk2, skd, SKIP, Skp2, SkpA, SkpB, skpB-RA, sktl, sky, sl, slbo, Slbp, Slc25A46a, Slc45-1, SLC5A11, Sld5, sle, slgA, Slh, sli,
slif, Slik, slim, Slimp, Slip1, SLIRP1, SLIRP2, sll, Slmap, slmb, slmo, slo, SLO2, Slob, sloth2, slpr, Slu7, slv, slx1, sm, SMC1, SMC2, SMC3, SMC6, SmD2,
SmD3, SmE, SmF, smg, Smg5, Smg6, smid, Smn, smo, smog, Smox, Smr, Sms, SMSr, Smu1, Smug, Smurf, Smyd3, Smyd4-1, Smyd4-3, Smyd4-4, Smyd5, SmydA-6, SmydA-8, sn,
snama, Snap24, Snapin, snf, SNF4Agamma, sni, Snm1, sno, Snoo, Snoo-RD, Snp, sNPF, Snrk, snRNP-U1-70K, snRNP-U1-C, SNRPG, sns, sns-RA, Snup, Snx1, Snx16, Snx17, Snx21, Snx27, Snx3,
Snx6, snz, so, Sobp, Socs16D, Socs16D-RA, Socs36E, Sod1, Sod2, sofe, sog, sol, solo, Son, sordd1, Sos, sosie, soti, sotv, Sou, sov, sowah, Sox100B, Sox100B-RA, Sox102F,
Sox14, Sox21a, Sox21b, SoxN, SP, Sp1, SP1173, sp3, Sp7, spag, Spag1, SPARC, spartin, spas, Spase12, Spase22-23, Spase25, Spc105R, Spc105R-RA, Spc25, spd-2, spdi, SpdS, Spec2, speck,
spel1, spen, Spf45, spg, Spg7, sphe, spi, spict, spidey, spin, Spindly, spir, spirit, Sply, Spn, spn-A, spn-B, spn-D, spn-E, spn-F, Spn-RA, Spn27A, Spn28Db, Spn31A, Spn42Da,
Spn55B, Spn77Ba, Spn77Bb, Spn88Eb, SPoCk, SPoCk-RC, spoon, Spp, SppL, Spps, Spred, spri, Sps1, Sps2, Spt, Spt-I, Spt20, Spt3, spt4, Spt5, Spt6, Spt7, Sptr, Spx, spz,
spz6, sqd, sqh, Sqor, squ, sr, sra, Sras, Src64B, SREBP, Srg3, srl, Srlp, srp, Srp14, Srp14-RB, Srp19, Srp54, Srp54k, Srp68, Srp72, Srp9, SRPK, SRPK-RA, SRPK-RB,
SRPK-RC, SrpRbeta, Srrm1, Srrm234, srw, Sry-alpha, Sry-beta, Sry-delta, Ssadh, Ssb-c31a, Ssdp, Ssdp-RB, Sse, ssh, Ssl1, ssp, ssp2, ssp3, SsRbeta, Ssrp, sstn, Ssu72, ssx, st, St3,
sta, stac, Stacl, stai, stai-RB, Stam, stan, Start1, stas, Stat92E, stau, stc, stck, ste24a, step, stg, sti, stil, Stim, Sting, Stip1, stj, stj-RB, stl, stmA,
Stoml2, strat, Strip, Strn-Mlck, Strn-Mlck-RB, Strump, Stt3A, Stt3B, STUB1, stwl, stx, sty, Su(dx), su(f), Su(fu), Su(H), su(Hw), Su(P), su(r), su(sable), Su(Tpl), Su(var)2-10, Su(var)2-10-RG, Su(var)2-10-RI, Su(var)2-HP2,
Su(var)205, Su(var)3-3, Su(var)3-7, Su(var)3-9, su(w[a]), Su(z)12, Su(z)2, sub, subdued, Sucb-RA, sud1, sug, Sulf1, Sumo, sun, sunn, superdeath, Sur-8, Surf1, Surf4, Surf6, sut1, sut3, SuUR, Suv3,
sv, Svil, Svip, svp, svr, sw, swa, Swim, SWIP, Swip-1, swm, sws, Sws1, Swt1, Sxl, Syb, syd, Sym, Syn, Syn2, Syn2-RE, Synd, syndapin, Syngr, Synj,
Syp, Syt1, Syt12, Syt14, Syt4, Sytalpha, Sytbeta, Syx13, Syx16, Syx17, Syx18, Syx1A, Syx5, Syx6, Syx7, Syx8, T3dh, T48, Tab2, tacc, tacc-RA, tacc-RE, Tace, Taf1, Taf10,
Taf10b, Taf11, Taf12, Taf13, TAF1B, TAF1C-like, Taf2, Taf3, Taf4, Taf5, Taf6, Taf7, Taf8, Taf9, tai, tai-RA, Tailor, Tak1, Taldo, tamo, Tango1, Tango10, Tango11, Tango14, Tango2,
Tango5, Tango6, Tango9, tank, tant, Tao, tapas, Tapdelta, tara, Targ1, Targ2, Targ3, Task6, Task7, Tasp1, tau, tay, Taz, Tb, Tbc1d15-17, Tbc1d22, TBC1D23, TBC1D5, TBC1d7, Tbc1d8-9,
Tbca, Tbcc, Tbcd, Tbce, Tbh, Tbp, TBPH, Tcs3, Tcs5, Tctp, Tdg, Tdrd3, tea, tef, tefu, Teh1, Tehao, Tehao-RA, tei, tej, Tektin-C, Ten-a, Ten-m, Tep1, Tep3,
Tep4, TepIV-RA, TER94, Tes, Tet, tex, TFAM, Tfb1, Tfb4, TfIIA-L, TfIIA-S, TfIIB, TfIIEalpha, TfIIEbeta, TfIIFbeta, TfIIS, Tg, Tgi, tgo, Tgs1, Tgt, THADA, Thd1-RA, tHMG1, tHMG2,
tho2, thoc5, thoc6, thoc7, Thor, thr, ThrRS, ths, ths-RA, Tie, Tif-IA, Tig, Tim10, Tim17a2, Tim17b, Tim17b1, Tim22, Tim23, Tim8, Tim9a, Tim9b, timeout, tinc, Tip60, Tis11,
Tk, tko, tkv, tkv-RA, tkv-RC, Tl, tld, Tlk, tlk-RC, Tm1, TM4SF, TM9SF2, TM9SF3, TM9SF4, Tmem18, Tmem214, TMEM216, Tmep, Tmf, Tmhs, tmod, tmod-RA, tmod-RC, TMS1-RA, Tmtc3,
Tmx3, tna, tna-RB, Tnks, Tnpo, Tnpo-SR, Tob, toc, toc-RF, tok, Toll-7, Tollo, Tom20, Tom40, Tom7, Tom70, Tomosyn, Top1, Top2, Top3alpha, Top3beta, mTor, TORIP, Torsin, tos,
tou, tous, tow, toy, TP53INP, Tpc1, Tpi, TpnC73F, TppII, Tpr2, Tpst, Tpt, tra, Traf4, Traf6, tral, TRAM, Trap1, trbd, trbl, trc, Trc8, Treh, trem, Tret1-1,
Trf, Trf2, Trf4-1, Trf4-2, trh, trio, trio-RA, trio-RE, Trissin, TrissinR, Trl, trmt10a, trmt44, Trmt6, Trmt61, trol, Trp1, Trp1-RB, Trpgamma, Trpm, TrpRS, TrpRS-m, trr, Trs20, Trs23,
Trs31, trsn, trus, trx, Trx2, Trxr1, TrxT, Try29F, Ts, Tsc1, Tsen15, Tsen2, Tsen34, Tsen54, Tsf2, Tsf3, TSG101, tsl, Tsp, Tsp26A, Tsp29Fa, Tsp39D, Tsp3A, Tsp42Ed, Tsp42Ee,
Tsp42Ef, Tsp42Eo, Tsp47F, Tsp66E, Tsp86D, Tsp96F, Tspo, tsr, Tsr1, tsu, Ttc1, Ttc19, Ttc7, Ttd14, tth, Tti1, ttk, TTLL12, TTLL15, TTLL4A, TTLL4B, TTLL5, ttm50, ttv, tty,
tub, tud, Tudor-SN, tum, tun, Tusp, Tusp-RC, tut, tw, TwdlG, twe, tweek, twin, twit, twr, tws, twz, tx, Txl, tyf, TyrRS, TyrRS-m, tzn, U2A, U2af38,
U2af50, U3-55K, U4-U6-60K, Uba1, Uba2, Uba3, Uba4, Uba5, Ubc10, Ubc2, Ubc4, Ubc6, Ubc7, UbcE2H, UbcE2M, Ube3a, Ube4B, Ubi-p5E, Ubi-p63E, ubl, UBL3, Ublcp1, Ubqn, Ubr1, Ubr3,
Uch, Uch-L5, Uck, Ucp4A, udd, udt, Uev1A, Ufc1, Ufd1, Ufl1, UGP, UGP-RE, Ugt302C1, Ugt303B2, Ugt316A1, Ugt35D1, Ugt36A1, Ugt36F1, Ugt49C1, Ugt50B3, UK114, Ulp1, unc, Unc-115a, unc-119,
unc-13, unc-13-RB, unc-13-RC, unc-45, unc-5, Unc-76, uncNacbeta, und, unk, Unr, upd2, Upf1, Upf2, upSET, Uqcc1, UQCR-11, UQCR-14, UQCR-6.4, UQCR-C1, UQCR-C2, UQCR-Q, uri, Urm1, Urod, Uros1,
Use1, Usf, Usf-RB, ush, usp, Usp1, Usp10, Usp12-46, Usp14, Usp15-31, Usp16-45, Usp2, Usp20-33, Usp30, Usp32, Usp47, Usp5, Usp7, Utx, Uvrag, Uxt, uzip, VAChT, ValRS, Vamp7,
Vang, vap, Vap33, vari, vari-RB, vas, Vav, veil, veli, velo, Veneno, VepD, vers, vg, Vha100-1, Vha100-2, Vha100-4, Vha13, Vha14-1, Vha16-1, Vha16-5, Vha26, Vha36-1, Vha44, Vha55,
Vha68-1, Vha68-2, VhaAC39-1, VhaAC39-2, VhaAC45, VhaAC45RP, VhaM9.7-a, VhaM9.7-b, VhaM9.7-c, VhaPPA1-1, VhaSFD, Vhl, viaf, vib, vig, vig2, vih, vimar, Vinc, vir-1, vis, vito, vkg, vkg-RA, vlc,
Vlet, vls, Vm26Aa, Vm32E, Vmat, Vml, vn, vnc, Vps13, Vps13B, Vps13D, Vps16A, Vps16B, Vps2, Vps20, Vps20-RA, Vps24, Vps25, Vps26, Vps28, Vps29, Vps33B, Vps35, Vps36, Vps37B,
Vps39, Vps4, Vps45, Vps50, Vps52, Vps53, Vps60, Vps8, vret, vri, Vrp1, Vrp1-RE, vsg, Vsp37A, Vsx1, Vsx2, Vta1, vtd, vtd-RA, Vti1a, Vti1b, vvl, w, wac, wake,
wal, wap, wapl, wash, WASp, waw, wb, wb-RB, Wbp2, wcd, wcy, wda, wdb, wde, Wdr24, Wdr33, Wdr37, Wdr62, WDR79, Wdr81, Wdr82, Wdr92, wds, wech, Wee1,
wek, wfs1, wg, wge, wgn, whd, wit, wkd, wls, wmd, wnd, Wnk, Wnt5, woc, woc-RB, wol, wrd, wrm2, WRNexo, Wsck, wts, wuho, wun, WUN-like, wun2,
wus, Wwox, X11L, X11Lbeta, x16, Xbp1, Xe7, xit, xmas, XNP, Xpac, Xpd, Xpd-RA, Xport-A, Xport-B, XRCC1, Xrcc2, Xrp1, Xxylt, yata, yellow-c, yellow-f2, yellow-h, yem, Yeti,
Yif1, Yip1d1, yip2, yki, Ykt6, yl, YL-1, YME1L, Ype, yps, yrt, Ythdc1, Ythdf, ytr, yuri, z, Z600, Zaf1, ZAP3, Zasp66, ZC3H3, Zcchc7, zda, Zdhhc8, zetaCOP,
zetaCOP-RA, zf30C, zfh1, zfh2, Zfrp8, Zfrp8-RA, Zif, zip, Zip102B, Zip48C, Zip71B, Zip88E, Zip89B, Zip99C, ZIPIC, Zir, Ziz, Zmynd8, Zn72D, ZnT35C, ZnT41F, ZnT49B, ZnT63C, ZnT77C, ZnT86D,
zormin, zpg, Zpr1, zuc, Zw, Zwilch, Zyx
